Organism: Homo sapiens
Source: miEAA, NPInter mature

microRNAs (25):
- hsa-miR-101-3p
- hsa-miR-1236-3p
- hsa-miR-125a-3p
- hsa-miR-125b-1-3p
- hsa-miR-136-3p
- hsa-miR-140-3p
- hsa-miR-200b-3p
- hsa-miR-302a-3p
- hsa-miR-302b-3p
- hsa-miR-302c-3p
- hsa-miR-302d-3p
- hsa-miR-3152-3p
- hsa-miR-324-3p
- hsa-miR-4279
- hsa-miR-4319
- hsa-miR-4329
- hsa-miR-520a-3p
- hsa-miR-520b-3p
- hsa-miR-520c-3p
- hsa-miR-520e-3p
- hsa-miR-642a-5p
- hsa-miR-649
- hsa-miR-708-3p
- hsa-miR-759
- hsa-miR-877-3p

microRNA set: VEGFB
